Organism: Arabidopsis thaliana
Source: Gene Ontology annotations
Aspect: biological process
Evidence codes: IMP mutant phenotype

Genes annotated directly (1):
- ESP: acts upstream of or within, IMP PMID:16582011

Further genes annotated to more specific terms (1):
- AT3G14190 (uncharacterized protein)

GO term: positive regulation of sister chromatid cohesion
Any process that activates or increases the frequency, rate or extent of sister chromatid cohesion.
Identifier: GO:0045876
Synonyms: up regulation of sister chromatid cohesion; up-regulation of sister chromatid cohesion; upregulation of sister chromatid cohesion
Parent terms: is a regulation of sister chromatid cohesion; is a positive regulation of cell cycle process; is a positive regulation of chromosome organization
Regulates: positively regulates sister chromatid cohesion
Child terms with annotated genes: positive regulation of maintenance of sister chromatid cohesion (1)
